Organism: Homo sapiens
Source: miEAA, NPInter mature

microRNAs (32):
- hsa-miR-100-3p
- hsa-miR-100-5p
- hsa-miR-1305
- hsa-miR-15b-5p
- hsa-miR-16-1-3p
- hsa-miR-193b-3p
- hsa-miR-195-3p
- hsa-miR-21-3p
- hsa-miR-25-3p
- hsa-miR-30b-3p
- hsa-miR-30d-3p
- hsa-miR-30e-3p
- hsa-miR-3155a
- hsa-miR-335-3p
- hsa-miR-342-3p
- hsa-miR-369-3p
- hsa-miR-371a-3p
- hsa-miR-374a-3p
- hsa-miR-374c-5p
- hsa-miR-423-5p
- hsa-miR-424-5p
- hsa-miR-484
- hsa-miR-488-3p
- hsa-miR-495-3p
- hsa-miR-497-3p
- hsa-miR-503-3p
- hsa-miR-5688
- hsa-miR-590-3p
- hsa-miR-643
- hsa-miR-652-3p
- hsa-miR-655-3p
- hsa-miR-6835-3p

microRNA set: RPL26
